# bronchiolitis obliterans

Organism: Caenorhabditis elegans
Source: Alliance of Genome Resources disease annotations
Evidence codes: IEA electronic annotation

A obstructive lung disease involving obstruction of the bronchioles due to inflammation and fibrosis which occurs as a complication of various lung conditions or physiological insults.

Associated genes (4):
- acn-1 (Inactive angiotensin-converting enzyme-related protein): implicated via orthology, IEA based on Ace (Rno)
- cnp-2 (Calcineurin-interacting protein 2): marker via orthology, IEA based on MUC1 (Hsa)
- K03B8.6 (uncharacterized protein): marker via orthology, IEA based on MMP9 (Hsa)
- Y46B2A.3 (Fibrinogen C-terminal domain-containing protein): marker via orthology, IEA based on MUC1 (Hsa)

Identifier: DOID:2799
Synonyms: bronchiolitis exudativa; bronchiolitis fibrosa obliterans; Constrictive Bronchiolitides; Constrictive Bronchiolitis; Exudative Bronchiolitides; Exudative Bronchiolitis
Parent terms: is a bronchiolitis; is a interstitial lung disease
